# OSTEOCHONDRODYSPLASIA, COMPLEX LETHAL, SYMOENS-BARNES-GISTELINCK TYPE

Organism: Homo sapiens
Source: Rat Genome Database disease ontology annotations
Evidence codes: IAGP association of genotype and phenotype

A disease displaying severe skeletal osteopenia, microcephaly, multiple fractures, and congenital anomalies including ascites, pleural effusion, and intracranial ventriculomegaly. (OMIM)

Genes annotated directly (1):
- TAPT1 (transmembrane anterior posterior transformation 1): IAGP from ClinVar; IAGP from OMIM; IAGP from ClinVar PMID:25741868; 1 more

Identifier: DOID:9000260
Synonyms: COMPLEX LETHAL OSTEOCHONDRODYSPLASIA; OCLSBG; Symoens-Barnes-Gistelinck type of complex lethal osteochondrodysplasia; TAPT1-related condition
Parent terms: is a osteochondrodysplasia
